# CREM (cAMP responsive element modulator)

Organism: Homo sapiens
Source: ChEA3, Enrichr query co-occurrence library
Content: the 300 genes that most often appear with the factor in gene lists submitted for enrichment analysis

Co-occurring genes (298):
EGR1, NR4A2, FOS, ATF3, BHLHE40, FOSL2, NCOA3, CDKN1A, JUN, NR4A3, DUSP12, JUNB, KLF6, NFIL3, RGS2, CEBPB, PTGS2, NR4A1, GADD45B, TNFAIP3, STAT3, HIF1A, HOOK2, PFKFB3, SGK1,
IRF1, VEGFA, MYC, PDE4B, MAFF, DUSP5, STAT1, IER3, DDIT4, SOCS3, THBS1, EGR2, GADD45A, NAMPT, KLF4, CXCL10, ZFP36, DUSP6, NFKBIA, FOSB, BTG2, TRIB1, MCL1, CXCR4, DDR2,
AURKB, ETS2, ICAM1, SLC38A1, PRNP, HBEGF, CD44, DUSP4, PHLDA1, ARID5B, CCL2, IL1B, ERRFI1, POLR1G, PLAUR, DLEC1, HMOX1, MAP3K8, PPP1R15A, BTG1, TRAF3, CEBPD, PXDN, CSRNP1, BCL6,
TXNIP, ETS1, NFKB1, IRF8, SLC2A3, RGS1, ID2, TIPARP, PMAIP1, MT2A, VSIG2, IRS2, IFRD1, TSC22D3, GEM, SDC4, PTP4A1, LITAF, ZFP36L1, CD55, RORA, SOD2, GBP2, FANCA, SRGN,
PIK3R1, SLC7A5, REL, PRDM1, ELL2, LONP1, ANXA1, VIM, CD83, LRIG1, NR3C1, FYN, LMNA, PGAP3, LGALS3, SOCS1, PDPK1, NFKBIZ, GCH1, FOSL1, FOXO1, PTP4A3, EFNA2, TCF7L2, TGIF1,
TINAGL1, ADM, KLF10, ARID5A, SOCS2, PTGER4, MXD1, PDE4D, HECA, TSC22D1, BCL3, VCAN, FN1, S100A10, RUNX1, RHOB, RGS16, CCND2, ITM2C, DNPEP, DDIT3, TIMP1, NABP1, ISG15, CXCL2,
SAMSN1, SERPINE1, CCND1, TGM2, SMAD3, ISG20, SERPINB8, JUND, SLC7A11, HOOK1, HSPH1, PLPPR3, ALCAM, NEDD9, COLEC11, PKN1, PLSCR1, CTDSP2, BIRC3, TPM1, IL6, FASN, CSTB, GDF15, IER5,
HSPA5, CCN1, DNAJB4, IRF7, CTSB, CFLAR, ID3, SMAD7, MAFB, EGR3, ABCA1, UPP1, CITED2, GATD3, CXXC1, CREB5, EZR, PCDHB16, FTH1, INSIG1, SIK1, DUSP10, EPRS1, BCL2L11, EMP1,
CXCL8, SLC2A1, CLIC4, NDRG1, CPEB4, ATF4, FKBP5, PSMB9, IFIT3, TENT5C, GLUL, TNFRSF1B, SMIM29, PLK2, ANXA2, HSPA8, HSPB1, EPAS1, NOCT, CTSC, TFRC, SLC25A21, DNAJA1, PELI1, DUSP2,
PLIN2, G0S2, HSP90AA1, CCN2, STAT4, NFE2L2, SKIL, BMAL1, LGALS1, ARL4C, RCAN1, AHR, HHAT, POLR1B, MAP4K4, FABP5P1, CD74, INHBA, ENC1, NFKB2, CD69, MEF2C, SOX4, AKAP12, B2M,
XBP1P1, FLNB, ID1, VDR, MYCBP2, ZEB2, EIF1, RND3, LDHA, MTHFD2, HERPUD1, WARS1, JAK2, CAMTA1, CEMIP2, KDM6B, NFIB, LDLR, IFIT2, MELTF, SERPINE2, FADS1, KLF9, S100A4, KLF2,
IL1R1, UGCG, WSB1, ADAMTS1, THBD, TOB1, NPPC, IFITM1, SLC1A4, GADD45G, S100A6, FOXO3, IL1RN, ACSL1, DPYSL2, MCM2, MXI1, FGL2, TENT5A, CXCL1, ARL4A, AHNAK, TUBA4A
